Phenotype: dorsal root ganglion hypoplasia
Species: Mus musculus
Database: Mouse Genome Informatics, Mammalian Phenotype annotations of single-gene genotypes
Description: decrease in the number of normal cells in normal arrangement in the dorsal root ganglion, typically resulting in decreased size
Identifier: MP:0006408
Synonyms: decreased cellularity of dorsal root ganglion; dorsal root ganglia hypoplasia; DRG hypoplasia
Parent terms: is a small dorsal root ganglion

Genes whose perturbation gives this phenotype (5):
- Ltap1 (lipid transport auxiliary protein 1): 4933434E20Rik<tm1a(EUCOMM)Wtsi>/4933434E20Rik<tm1a(EUCOMM)Wtsi>
- Mycn (Mycn proto-oncogene, bHLH transcription factor): Mycn<tm1Fwa>/Mycn<tm1Fwa> PMID:1459450
- Ngf (nerve growth factor): Ngf<tm1Gne>/Ngf<tm1Gne> PMID:8137419; Ngf<tm1Gne>/Ngf<+> PMID:8137419
- Polb (polymerase (DNA directed), beta): Polb<tm1a(KOMP)Wtsi>/Polb<tm1a(KOMP)Wtsi>
- Sox10 (SRY (sex determining region Y)-box 10): Sox10<tm5Weg>/Sox10<tm5Weg> PMID:17699610; Sox10<tm4Weg>/Sox10<tm4Weg> PMID:17699610; Sox10<tm6(Sox100B)Weg>/Sox10<tm6(Sox100B)Weg> PMID:20144603
